Organism: Saccharomyces cerevisiae S288C
Source: Gene Ontology annotations
Aspect: molecular function
Evidence codes: IEA electronic annotation

Genes annotated directly (2):
- PDE2: enables, IEA
- PDE1: enables, IEA

GO term: 3',5'-cyclic-nucleotide phosphodiesterase activity
Catalysis of the reaction: a nucleoside 3',5'-cyclic phosphate + H2O = a nucleoside 5'-phosphate.
Identifier: GO:0004114
Synonyms: 3',5' cyclic-nucleotide phosphodiesterase activity
Parent terms: is a cyclic-nucleotide phosphodiesterase activity
Child terms with annotated genes: 3',5'-cyclic-AMP phosphodiesterase activity (2); 3',5'-cyclic-GMP phosphodiesterase activity (2)
